Organism: Homo sapiens
Source: miEAA, GO Annotations indirect mature

microRNAs (2):
hsa-miR-181a-5p, hsa-miR-140-5p

microRNA set: 3-deoxyglucosone dehydrogenase activity (GO:0106373)
